microRNA set: insulin-like growth factor I binding (GO:0031994)
Species: Rattus norvegicus
Database: miEAA, GO Annotations indirect mature

microRNAs (2):
- rno-miR-320-3p
- rno-miR-378a-3p
